Organism: Homo sapiens
Source: GeneSigDB
Tissue: Lung
Study organism: Human
Platform: Custom cDNA Array
Source paper: PMID 16007138, Table3b1

Genes (13):
PUM2 USP24 ARF4 SOS1 ASH1L BAZ2B SPCS1 PPP1R8 GPHN DECR1 AKT2 CEP135 KMT2C

Signature: Lung_Inamura05_15genes_SCC-B
Table 3b. The top genes selectively upregulated associated with SCC-B as calculated using the t-test statistic  P-values were calculated using Welch's ANOVA (Bonferoni correction  P=0.05) between SCC  AD  and normal lung samples. ESTs are not included
